# fermentative growth: absent (glycerol)

Organism: Saccharomyces cerevisiae S288C
Source: Saccharomyces Genome Database phenotype annotations

Genes whose perturbation gives this phenotype (2):
- PHO80 (Pho80p): null, classical genetics, YEPG PMID:8099891
- PHO85 (cyclin-dependent serine/threonine-protein kinase PHO85): null, classical genetics, YEPG PMID:8099891

Parent terms: is a fermentative growth: absent
